Organism: Canis lupus familiaris
Source: Gene Ontology annotations
Aspect: cellular component
Evidence codes: IEA electronic annotation

Genes annotated directly: located in, IEA (14):
SESTD1 C12orf54 DISC1 KATNAL2 KRT36 DST PRKCE KRT84 SYNE2 PLEC NES PADI6 DES GFAP

Further genes annotated to more specific terms (99):
- LOC100683250 (keratin, type II cytoskeletal 3-like)
- LOC100686265 (keratin-associated protein 13-1-like)
- KRT3 (keratin 3)
- KRT127 (keratin 127)
- SYNM (synemin)
- KRT33B (keratin 33B)
- LOC100855866 (keratin-associated protein 12-1-like)
- KRT75 (keratin 75)
- KRT20 (keratin 20)
- A0A8I3PGS2
- LOC102157302 (keratin-associated protein 2-3-like)
- LOC100686522 (keratin-associated protein 14-like)
- KRT83 (keratin 83)
- KRT35 (keratin 35)
- KRT80 (keratin 80)
- LOC610875 (keratin-associated protein 10-8)
- LMNA (lamin A/C)
- LDLRAP1 (low density lipoprotein receptor adaptor protein 1)
- KRT24 (keratin 24)
- PPL (periplakin)
- KRT26 (keratin 26)
- A0A8I3PBH5
- KRT37 (keratin 37)
- BFSP1 (beaded filament structural protein 1)
- LOC607206 (vimentin-like)
- KRT76 (keratin 76)
- BFSP2 (beaded filament structural protein 2)
- KRT31 (keratin 31)
- KRTAP24-1 (keratin associated protein 24-1)
- KRT32 (keratin 32)
- A0A8I3P5Z6
- KRT1 (keratin 1)
- LOC100685403 (keratin-associated protein 2-3-like)
- KRT27 (keratin 27)
- KRTAP13-3
- INA
- FBF1 (Fas binding factor 1)
- KRT14 (keratin 14)
- LOC102151831 (keratin-associated protein 3-3)
- KRTAP11-1 (keratin associated protein 11-1)
- SYNC
- KRT38 (keratin 38)
- KRT81 (keratin 81)
- KRTAP27-1 (keratin associated protein 27-1)
- GPER1 (G protein-coupled estrogen receptor 1)
- KRT2 (keratin 2)
- NEFL (neurofilament light chain)
- LOC100686187 (keratin-associated protein 13-1-like)
- LOC119873184 (keratin-associated protein 9-3-like)
- A0A8I3S008
- KRT25 (keratin 25)
- LOC102151404 (keratin, high-sulfur matrix protein, B2A-like)
- DSP (desmoplakin)
- SACK1H (scaffolding CK1 anchoring protein H)
- A0A8I3PEZ2
- MACF1 (microtubule actin crosslinking factor 1)
- TCHP (trichoplein keratin filament binding)
- A0A8I3PND8
- KRT74 (keratin 74)
- LMNB1 (lamin B1)
- NEFH (neurofilament heavy chain)
- KRT12 (keratin 12)
- A0A8I3NRL9
- KRT10 (keratin 10)
- KRT88 (keratin 88)
- RAD51 (RAD51 recombinase)
- KRT28 (keratin 28)
- NDEL1 (nudE neurodevelopment protein 1 like 1)
- A0A8I3S291
- KRT34 (keratin 34)
- GJA1 (gap junction protein alpha 1)
- LOC100685322 (keratin-associated protein 2-3-like)
- KRTAP3-1 (keratin associated protein 3-1)
- LMNTD2 (lamin tail domain containing 2)
- LOC102151268 (keratin-associated protein 1-3-like)
- PRPH (peripherin)
- KRT86 (keratin 86)
- KRT73 (keratin 73)
- BBLN (bublin coiled coil protein)
- KRT78 (keratin 78)
- KRT41 (keratin 41)
- EVPL (envoplakin)
- KRT18 (keratin 18)
- KRT40 (keratin 40)
- KRT77 (keratin 77)
- SLC1A4 (solute carrier family 1 member 4)
- KRT85 (keratin 85)
- KRTAP25-1 (keratin associated protein 25-1)
- KRT82 (keratin 82)
- A0A8I3PFC9
- A0A8I3ML75
- NEFM (neurofilament medium chain)
- VIM (vimentin)
- KRT9 (keratin 9)
- KRT39 (keratin 39)
- KRT23 (keratin 23)
- LOC102151604 (keratin-associated protein 9-3-like)
- MNS1 (meiosis specific nuclear structural 1)
- KRT72 (keratin 72)

GO term: intermediate filament cytoskeleton
Cytoskeletal structure made from intermediate filaments, typically organized in the cytosol as an extended system that stretches from the nuclear envelope to the plasma membrane. Some intermediate filaments run parallel to the cell surface, while others traverse the cytosol; together they form an internal framework that helps support the shape and resilience of the cell.
Identifier: GO:0045111
Parent terms: is a cytoskeleton
Child terms with annotated genes: intermediate filament (103); neurofilament cytoskeleton (2); postsynaptic intermediate filament cytoskeleton (3); presynaptic intermediate filament cytoskeleton (2)
